Transcription factor: FLI1 (Fli-1 proto-oncogene, ETS transcription factor)
Species: Homo sapiens
Database: ChEA3 tissue library, prostate
Content: genes co-expressed with the factor in samples of this tissue

Co-expressed genes (300):
FMNL3, TCF4, STARD9, CARD8, LHFPL6, CACNA1C, CIITA, PHLDB1, SHROOM4, PCSK7, CD93, PPP1R12B, ZEB1, ADCY4, RHOJ, ITGA11, MYO1F, PIEZO2, PLXDC1, NFASC, FBN1, JAML, GALNT16, IRAG1, PRKCB,
MAP1A, LAMA4, FRMD4A, SYNE3, ENTPD1, RBMS3, NHSL2, ITGAX, NRIP2, ABCA8, RUNX1T1, IL10RA, AKAP13, CRTC3, ACACB, A2M, TSHZ2, ZEB2, DIPK2B, LRRK2, SORBS1, NLRC3, PBX1, KCNMB1, ACAP1,
C2CD3, MCF2L, SYNE1, IL16, AL136097.1, UBAP1L, LRP1, TPCN2, VSTM4, DIO2, IGSF6, DENND2B, HIC1, RORA, PLEKHO2, CFLAR, TRIM56, LDLRAD4, ELMO1, WFDC1, LRRC37A3, PREX2, NLRP1, SMG1P7, MACF1,
GGT5, AKNA, ABCA6, AP000347.2, ANKRD44, ESR1, TNS1, BNC2, WTIP, CMKLR1, BOC, TMEM255B, MAPK10, SVIL, ABCA9, SLC2A3, GAB2, PEAK1, TTLL3, MEIS1, ARL17B, AOPEP, CATSPER2, NPIPB4, RYR3,
KIAA1755, CHST12, ARID1B, CSPG4P12, PARVA, PDGFRB, CEP112, ZNF333, TCF7, PGR, ACOT11, DIP2C-AS1, SLC27A1, DCLK1, ARHGEF6, SZT2, ITIH5, SH3PXD2A, AC004813.1, EZH1, KLHL6, CGNL1, C1S, DNAJA4, NCKAP1L,
ECHDC2, UACA, ATXN3, COL15A1, ACVRL1, KSR1, RASSF2, EVL, TEP1, TMEM106A, ZBTB20, TSSC2, CERS5, NKD1, MXRA5, SVEP1, CRY2, ITGA1, HMCN1, MAML2, HSD17B2, GTF2IRD2, FGD2, SLC8A1, MYH11,
TRANK1, KLF8, LAIR1, SULF1, PLEKHG2, LRCH3, RP11-308D16.2, HLA-DQA1, ZNF423, METTL21A, EMP2, SEPTIN4, NRDE2, ANKLE1, RP11-10O17.1, L3MBTL1, XAF1, BTBD19, COL16A1, FARP1, POU6F1, CARINH, MAGI2, COL4A1, AC009060.1,
HLA-DOA, ACCS, SLC22A20P, POLR2J3, DMD, JAK3, ADCY2, SYT17, NR4A1, SH2B3, TPM1, ATXN1, SETBP1, N4BP2L1, SYT2, GSDMB, ITK, DACT1, AGO3, PIGL, HINFP, GOLGA8N, RILPL2, ZNF439, PTGIS,
C15orf40, CSRP1, LTBP3, PLEKHA5, ZNF224, MMP2, DNHD1, MAN1C1, RPL9P16, KLF12, APOL4, ATG16L2, KLRD1, RP11-9J18.1, ELN, PDLIM3, DACH1, COL14A1, DLC1, HECTD4, RASGEF1B, P2RX4, LDB3, AHNAK, LARGE1,
CRACR2A, AF111168.1, MSRB3, DET1, DAAM2, TRIM38, TVP23A, MYO9A, LRCH1, SPN, AC073333.1, CC2D2A, TMEM63A, PARP11, MEIS2, THSD4, GSG1, NIBAN3, TLR4, NTRK3, ANKS3, SERPINB9, CLEC2D, SCAND2P, ADGRE2,
CRISPLD2, FLRT2, LPP, COL4A3, SMAD2, ADGRD1, PDE5A, HHIP, HIF3A, FOS, MCAM, AP3B2, MMRN2, PRRX1, SLC35E3, C12orf76, IGFBP5, GARNL3, OLA1P3, AP4S1, ENOSF1, SLFN12L, RP11-437B10.1, KCNK6, DPY19L2P2,
CCDC80, C5AR1, FES, GLI1, KIR3DX1, FBXL20, SYNE2, RP11-124L9.2, SLC37A2, CACNB4, NEDD4, BCAS3, ZNF445, WNT2B, COL4A4, TNS2, SMG6, SYTL4, WDFY4, MIDEAS, ST3GAL2, HELB, SYNPO2, COL4A2, THADA
